GO term: negative regulation of chromosome condensation
Species: Sus scrofa
Database: Gene Ontology annotations
Description: Any process that stops, prevents or reduces the frequency, rate or extent of chromosome condensation.
Identifier: GO:1902340
Synonyms: down regulation of chromosome condensation; down regulation of eukaryotic chromosome condensation; down regulation of nuclear chromosome condensation; down-regulation of chromosome condensation; down-regulation of eukaryotic chromosome condensation; down-regulation of nuclear chromosome condensation
Parent terms: is a regulation of chromosome condensation; is a negative regulation of chromosome organization
Regulates: negatively regulates chromosome condensation
Child terms with annotated genes: negative regulation of mitotic chromosome condensation (2)
Aspect: biological process
Evidence codes: IEA electronic annotation

Genes annotated directly (2):
- CTPS1 (CTP synthase 1): involved in, IEA
- EP300 (E1A binding protein p300): involved in, IEA

Further genes annotated to more specific terms (2):
SMARCA5 BAZ1B
